Organism: Gallus gallus
Source: Gene Ontology annotations
Aspect: biological process
Evidence codes: IMP mutant phenotype

Genes annotated directly (1):
- TMEM182 (transmembrane protein 182): involved in, IMP PMID:34427057

GO term: myotube cell development involved in skeletal muscle regeneration
The process aimed at the progression of a myotube cell over time, from initial commitment of the cell to a specific fate, to the fully functional differentiated cell. This occurs as part of the process of skeletal muscle regeneration. Myotubes are multinucleated cells that are formed when proliferating myoblasts exit the cell cycle, differentiate and fuse.
Identifier: GO:0014906
Parent terms: is a myotube cell development; part of myotube differentiation involved in skeletal muscle regeneration
